Relations of Homo sapiens TNFAIP2 in curated interaction databases, through Pathway Commons

TNFAIP2 interacts with A4GNT (BioGRID) [PMID 33961781]; AGK (BioGRID) [PMID 33961781]; AIFM1 (BioGRID) [PMID 33961781]; APLNR (BioGRID) [PMID 33961781]; BSG (BioGRID) [PMID 33961781]; CCAT1 (BioGRID) [PMID 34431227]; CD244 (BioGRID) [PMID 33961781]; CD70 (BioGRID) [PMID 33961781]; CDC5L (IntAct/BioGRID) [PMID 20467437]; CFTR (IntAct) [PMID 26618866]; DCDC2B (BioGRID) [PMID 35831314]; ERBB2 (IntAct) [PMID 24189400]; ESRRB (BioGRID) [PMID 24189400]; FAM174A (BioGRID) [PMID 33961781]; GML (BioGRID) [PMID 33961781]; GOT1 (BioGRID) [PMID 33961781]; GPR17 (BioGRID) [PMID 33961781]; GPR182 (BioGRID) [PMID 33961781]; GPR84 (BioGRID) [PMID 33961781]; KIF14 (BioGRID) [PMID 31586073]; LRRC25 (BioGRID) [PMID 33961781]; LYRM1 (BioGRID) [PMID 35831314]; MFSD4A (BioGRID) [PMID 33961781]; MGARP (BioGRID) [PMID 33961781]; MICA (BioGRID) [PMID 33961781].
TNFAIP2 interacts with NEK4 (IntAct/BioGRID) [PMID 25798074]; NOS2 (BioGRID) [PMID 23438482]; NPTN (BioGRID) [PMID 33961781]; P2RY8 (BioGRID) [PMID 33961781]; RAB32 (BioGRID) [PMID 33961781]; RAMP3 (BioGRID) [PMID 33961781]; RIGI (BioGRID) [PMID 32513696]; SLAMF1 (BioGRID) [PMID 33961781]; TMEM184A (BioGRID) [PMID 33961781]; TMEM9 (BioGRID) [PMID 33961781]; TMEM9B (BioGRID) [PMID 33961781]; TOP3B (BioGRID) [PMID 35748872]; TOPBP1 (BioGRID) [PMID 22939629]; USP2 (IntAct/BioGRID) [PMID 32296183]; VIPR1 (BioGRID) [PMID 33961781]; VPS36 (BioGRID) [PMID 22939629]; VSIG4 (BioGRID) [PMID 33961781].